# Conjunctival melanoma

Organism: Homo sapiens
Source: Enrichr library Rare Diseases AutoRIF ARCHS4 Predictions
Set type: genes associated with a disease
Resource: https://amp.pharm.mssm.edu/geneshot/

Genes (200):
ABCC1, ABCD1, ACTR3, ADAR, AKT1, AMDHD2, AMPD3, ANAPC2, ANXA11, AP5B1, AP5Z1, APH1A, ARAP1, ARHGAP31, ARHGEF11, ARHGEF2, B4GALT5, BCL3, BLTP2, CAPZB, CCAR2, CCDC71, CCR5, CDC37, CEBPB,
CERS2, CHMP4B, CHPF2, CHST11, CLCN7, CMTR1, CREG1, CTDSP1, CTSA, CTSD, CTSZ, DCAF15, DENND4B, DHX38, DHX58, DIAPH1, DNM2, DPP7, EHBP1L1, EHD1, EHD4, EIF3B, ELF4, ELL, EMILIN2,
EML3, ERF, FAM120A, FBRS, FCGRT, FHOD1, FLII, FOSL2, FURIN, GAA, GAK, GANAB, GATAD2A, GBP2, GNAI2, GNB2, GNS, GRAMD1A, GRINA, GRN, HIRA, HNRNPL, HS1BP3, IGF2R, IL13RA1,
ISY1-RAB43, KDM5C, KHNYN, KIAA2013, KLF16, LAMP1, LAP3, LASP1, LGALS9, LILRB2, LRP10, LRRC59, MAFG, MAN2B1, MAP3K11, MAPKAPK2, MED15, MGAT1, MOGS, MSC, MSN, MVP, MYH9, MYO9B, NAGLU,
NDOR1, NFKB1, NFKB2, NINJ1, NOP9, NPLOC4, NUCB1, OGFR, OSGIN1, P4HB, PACSIN2, PARP10, PARP4, PES1, PFKFB3, PHRF1, PI4K2B, PIK3R5, PIM3, PLAUR, PLEKHM2, PLEKHO2, PLOD3, PLXND1, PNPLA6,
PPP1R18, PPP6R1, PRKCD, PSAP, PTPN1, RAB35, RAB5C, RAPGEF1, RELB, RER1, REXO1, RHOG, RIPK1, RNF19B, RNH1, RPS6KA1, SART1, SBNO2, SDF4, SEC61A1, SEPTIN9, SH3BP1, SH3BP5L, SLC15A3, SLC38A10,
SLC39A7, SLC43A3, SLC4A2, SMG5, SNX9, SPHK1, SPSB1, SQOR, STAT5A, STAT6, STK40, SUPT6H, SURF4, SZRD1, TAOK2, TAP1, TBC1D2B, TCIRG1, TGFB1, TGOLN2, TICAM1, TLN1, TMBIM1, TMEM127, TMEM259,
TNFRSF14, TNFRSF1A, TNFRSF1B, TNIP1, TOM1, TPP1, TRAF1, TRAPPC10, TRIM25, TRIP10, TRIP12, TSPAN4, TYK2, TYMP, U2AF2, UNC93B1, UPF1, USP19, VAC14, VASP, WDR1, WDR81, XAB2, ZC3H12A, ZDHHC5
